# congenital heart defects, dysmorphic facial features, and intellectual developmental disorder

Organism: Danio rerio
Source: Alliance of Genome Resources disease annotations
Evidence codes: IEA electronic annotation

A syndrome characterized by congenital heart defects, dysmorphic facial features, and impaired intellectual developmental that has material basis in heterozygous mutation in the CDK13 gene on chromosome 7p14.1.

Associated genes (1):
- cdk13 (cyclin dependent kinase 13): implicated via orthology, IEA based on CDK13 (Hsa), Cdk13 (Mmu)

Identifier: DOID:0112247
Synonyms: CDK13-Related CHDFIDD; CDK13-RELATED CONDITION; CDK13-Related Disorder; CHDFIDD
Parent terms: is a autosomal dominant disease; is a intellectual disability; is a congenital heart disease; is a syndrome; is a Facies; is a Developmental Disabilities; is a Craniofacial Abnormalities
